Compound: OXANDROLONE
Species: Homo sapiens
Database: DSigDB
Evidence: approved drug, PubChem bioassay activity

Targets (1):
- AR (androgen receptor)
